Compounds and their targets, DrugCentral
Organism: Human immunodeficiency virus type 1 group M subtype B (isolate ARV2/SF2)

abacavir: Gag-Pol polyprotein (gag-pol; pEC50 5.276; polyprotein)
delavirdine: Gag-Pol polyprotein (gag-pol; pIC50 6.5; polyprotein)
efavirenz: Gag-Pol polyprotein (gag-pol; inhibitor; pIC50 8.3; polyprotein)
etravirine: Gag-Pol polyprotein (gag-pol; pIC50 9; polyprotein)
nevirapine: Gag-Pol polyprotein (gag-pol; pIC50 7.097; polyprotein)
stavudine: Gag-Pol polyprotein (gag-pol; polyprotein)
tenofovir disoproxil: Gag-Pol polyprotein (gag-pol; polyprotein)
